Set: thallus
Species: Homo sapiens
Database: Harmonizome dataset TISSUES Text-mining Tissue Protein Expression Evidence Scores
Description: A plant or plantlike body, as of an alga, fungus, or moss, that lacks differentiation into distinct members, as stem, leaves, and roots, and does not grow from an apical point. (BRENDA Tissue and Enzyme Source Ontology, BTO_0001366)
Set type: tissue
Association: protein-tissue associations from automated text-mining of biomedical literature
Measurement: association by text-mining

Genes (69):
- POLR2A (RNA polymerase II subunit A)
- AGMAT (agmatinase (putative))
- SPX (spexin hormone)
- IP6K1 (inositol hexakisphosphate kinase 1)
- SLC4A3 (solute carrier family 4 member 3)
- SLC36A4 (solute carrier family 36 member 4)
- IP6K2 (inositol hexakisphosphate kinase 2)
- SLC25A3 (solute carrier family 25 member 3)
- GSR (glutathione-disulfide reductase)
- NETO2 (neuropilin and tolloid like 2)
- MRS2 (magnesium transporter MRS2)
- CHD4 (chromodomain helicase DNA binding protein 4)
- RABAC1 (Rab acceptor 1)
- MGAM (maltase-glucoamylase)
- GALP (galanin like peptide)
- TYR (tyrosinase)
- SUPT20H (SPT20 homolog, SAGA complex component)
- JAM2 (junctional adhesion molecule 2)
- PAPSS1 (3'-phosphoadenosine 5'-phosphosulfate synthase 1)
- CA5A (carbonic anhydrase 5A)
- POTEI (POTE ankyrin domain family member I)
- PCK2 (phosphoenolpyruvate carboxykinase 2, mitochondrial)
- HIP1 (huntingtin interacting protein 1)
- ACT
- PCK1 (phosphoenolpyruvate carboxykinase 1)
- POTEF (POTE ankyrin domain family member F)
- ITGA2 (integrin subunit alpha 2)
- CA5B (carbonic anhydrase 5B)
- ACTG2 (actin gamma 2, smooth muscle)
- MTSS1 (MTSS I-BAR domain containing 1)
- CAT (catalase)
- BTNL2 (butyrophilin like 2)
- CA8 (carbonic anhydrase 8 (inactive))
- CA14 (carbonic anhydrase 14)
- ARG2 (arginase 2)
- OMG (oligodendrocyte myelin glycoprotein)
- SOD2 (superoxide dismutase 2)
- ACTA2 (actin alpha 2, smooth muscle)
- CA6 (carbonic anhydrase 6)
- CA7 (carbonic anhydrase 7)
- CA12 (carbonic anhydrase 12)
- PROK2 (prokineticin 2)
- CFB (complement factor B)
- FADS2 (fatty acid desaturase 2)
- CA13 (carbonic anhydrase 13)
- EEF1A1P6 (eukaryotic translation elongation factor 1 alpha 1 pseudogene 6)
- LOX (lysyl oxidase)
- MCM7 (minichromosome maintenance complex component 7)
- LBR (lamin B receptor)
- CLEC3A (C-type lectin domain family 3 member A)
- PKLR (pyruvate kinase L/R)
- DECR1 (2,4-dienoyl-CoA reductase 1)
- ARG1 (arginase 1)
- CLEC2B (C-type lectin domain family 2 member B)
- CLEC10A (C-type lectin domain containing 10A)
- EEF1A1 (eukaryotic translation elongation factor 1 alpha 1)
- CA3 (carbonic anhydrase 3)
- PAH (phenylalanine hydroxylase)
- CBLIF (cobalamin binding intrinsic factor)
- EEF2 (eukaryotic translation elongation factor 2)
- CA9 (carbonic anhydrase 9)
- G6PD (glucose-6-phosphate dehydrogenase)
- CA1 (carbonic anhydrase 1)
- GUSB (glucuronidase beta)
- SAA1 (serum amyloid A1)
- ACKR1 (atypical chemokine receptor 1 (Duffy blood group))
- ATP11A (ATPase phospholipid transporting 11A)
- IDH2 (isocitrate dehydrogenase (NADP(+)) 2)
- MDH2 (malate dehydrogenase 2)
